GO term: UDP-N-acetylglucosamine transmembrane transporter activity
Species: Dictyostelium discoideum
Database: Gene Ontology annotations
Description: Enables the transfer of a UDP-N-acetylglucosamine from one side of a membrane to the other. N-acetylglucosamine is a substance composed of N-acetylglucosamine, a common structural unit of oligosaccharides, in glycosidic linkage with uridine diphosphate.
Identifier: GO:0005462
Parent terms: is a pyrimidine nucleotide-sugar transmembrane transporter activity
Aspect: molecular function
Evidence codes: IBA biological aspect of ancestor

Genes annotated directly (1):
- DDB_G0275061 (hypothetical protein): enables, IBA
